PMC10586807__SF3_1.
Homo sapiens, Harmonizome dataset PFOCR Pathway Figure Associations 2024

Correlation between CRISPR KO and CRISPRa screen gene hits within certain pathways (Pathway Figure Optical Character Recognition, )

Study: PMC10586807
Link: https://pfocr.wikipathways.org/figures/PMC10586807__SF3_1..html
Set type: pathway
Association: protein-pathway associations extracted from figures in published literature
Measurement: association by literature curation

Genes (20):
- AJUBA (ajuba LIM protein)
- ATG10 (autophagy related 10)
- ATG13 (autophagy related 13)
- ATG3 (autophagy related 3)
- AXIN1 (axin 1)
- BTRC (beta-transducin repeat containing E3 ubiquitin protein ligase)
- CCND1 (cyclin D1)
- CFLAR (CASP8 and FADD like apoptosis regulator)
- ICAM1 (intercellular adhesion molecule 1)
- JAK2 (Janus kinase 2)
- MAPK1 (mitogen-activated protein kinase 1)
- MTOR (mechanistic target of rapamycin kinase)
- PIK3C3 (phosphatidylinositol 3-kinase catalytic subunit type 3)
- PTPN2 (protein tyrosine phosphatase non-receptor type 2)
- RIPK1 (receptor interacting serine/threonine kinase 1)
- SOCS1 (suppressor of cytokine signaling 1)
- STAT1 (signal transducer and activator of transcription 1)
- TNF (tumor necrosis factor)
- TNFRSF1A (TNF receptor superfamily member 1A)
- WNT3A (Wnt family member 3A)
